L-type sensillum L6
Drosophila melanogaster, Alliance of Genome Resources curated wild-type expression

Fourth most anterior of the medially-located L-type sensilla of the labellum (Hiroi et al., 2002).

Identifier: FBbt:00100074
Parent terms: is a large labellar taste bristle

Genes expressed here (8):
- Gr5a (Gustatory receptor 5a): (adult stage, in situ reporter)
- Gr28a (Gustatory receptor 28a): (adult stage, in situ reporter) PMID:21262465; (adult stage, in situ reporter)
- Gr59b (Gustatory receptor 59b): (adult stage, in situ reporter) PMID:12362054
- Gr64f (Gustatory receptor 64f): (adult stage, in situ reporter)
- Gr64e (Gustatory receptor 64e): (adult stage, in situ reporter)
- Gr61a (Gustatory receptor 61a): (adult stage, in situ reporter)
- Gr22c (Gustatory receptor 22c): (adult stage, in situ reporter) PMID:12362054
- Gr39a (Gustatory receptor 39a): (adult stage, in situ reporter) PMID:21262465; (adult stage, in situ reporter)
